extrinsic component of organelle membrane
Homo sapiens, Harmonizome dataset GO Cellular Component Annotations 2015

The component of an organelle membrane consisting of gene products and protein complexes that are loosely bound to one of its surfaces, but not integrated into the hydrophobic region. (Gene Ontology, GO_0031312)

Link: http://amigo.geneontology.org/amigo/term/GO:0031312
Set type: cellular component

Genes (20):
ATG14, DUSP21, GOLGA3, HID1, MMP27, NDUFAF5, NOA1, PAM16, PML, SARM1, SNX10, SNX16, SNX5, SOX10, TAMM41, TOR1A, ULK1, USP8, WDFY3, ZFYVE1
